Organism: Homo sapiens
Source: DSigDB
Evidence: ChEMBL activity

Targets (1):
- ADA (adenosine deaminase)

Compound: Cordycepin
